# abnormal respiratory mucosa morphology

Organism: Mus musculus (genes given as human orthologs)
Source: Harmonizome dataset MPO Gene-Phenotype Associations
Set type: phenotype
Association: gene-phenotype associations from phenotyping studies of knockout mice
Measurement: association by various assays depending on phenotype

any structural anomaly of the mucous membrane lining the respiratory tract (Mammalian Phenotype Ontology, MP_0002277)

Genes (23):
- FGF10 (fibroblast growth factor 10)
- CRK (CRK proto-oncogene, adaptor protein)
- C3AR1 (complement C3a receptor 1)
- FPR2 (formyl peptide receptor 2)
- TNFRSF11A (TNF receptor superfamily member 11a)
- IL33 (interleukin 33)
- CFTR (CF transmembrane conductance regulator)
- DLX5 (distal-less homeobox 5)
- EDARADD (EDAR associated via death domain)
- CXCR2 (C-X-C motif chemokine receptor 2)
- SPDEF (SAM pointed domain containing ETS transcription factor)
- CISH (cytokine inducible SH2 containing protein)
- CLCA1 (chloride channel accessory 1)
- FOXP3 (forkhead box P3)
- GSC (goosecoid homeobox)
- RORA (RAR related orphan receptor A)
- IL4R (interleukin 4 receptor)
- RELB (RELB proto-oncogene, NF-kB subunit)
- EDA (ectodysplasin A)
- HOXA5 (homeobox A5)
- SERPINB4 (serpin family B member 4)
- SCGB1A1 (secretoglobin family 1A member 1)
- TACR1 (tachykinin receptor 1)

Link: http://www.informatics.jax.org/searches/Phat.cgi?id=MP:0002277
